GO term: 25-hydroxycholecalciferol-23-hydroxylase activity
Species: Mus musculus
Database: Gene Ontology annotations
Description: Catalysis of the reaction: calcidiol + 2 H+ + O2 + 2 reduced [adrenodoxin] = (23S)-23,25-dihydroxycalciol + H2O + 2 oxidized [adrenodoxin].
Identifier: GO:0062180
Parent terms: is a vitamin D 23-hydroxylase activity
Aspect: molecular function
Evidence codes: IEA electronic annotation; ISO sequence orthology

Genes annotated directly (1):
- Cyp24a1 (cytochrome P450, family 24, subfamily a, polypeptide 1): enables, IEA; ISO
